# renal hypomagnesemia 5 with ocular involvement

Organism: Rattus norvegicus
Source: Alliance of Genome Resources disease annotations
Evidence codes: IEA electronic annotation

A hypomagnesemia characterized by autosomal recessive inheritance of renal magnesium wasting with hypercalcinosis, progressive renal failure and severe ocular involvement that has material basis in homozygous mutation in the CLDN19 gene on chromosome 1p34.2.

Associated genes (1):
- Cldn19 (claudin 19): implicated via orthology, IEA based on CLDN19 (Hsa)

Identifier: DOID:0060881
Synonyms: bilateral macular coloboma with hypercalciuria; CLDN19-RELATED CONDITION; familial hypomagnesemia with hypercalciuria, nephrocalcinosis and severe ocular involvement; FHHNC with severe ocular involvement; HOMG5; hypercalciuria-bilateral macular coloboma syndrome
Parent terms: is a primary hypomagnesemia; is a oculocerebrorenal syndrome; is a calcium metabolism disease; is a renal tubular transport disease; is a Hereditary Eye Diseases
